PMC7072649 F1
Homo sapiens, Enrichr library PFOCR Pathways 2023

Study: PMC7072649
Set type: genes read from a pathway figure of a published paper
Resource: https://pfocr.wikipathways.org/

Genes (11):
- APC (APC regulator of Wnt signaling pathway)
- FLT3 (fms related receptor tyrosine kinase 3)
- HMGA2 (high mobility group AT-hook 2)
- IL6 (interleukin 6)
- MMP9 (matrix metallopeptidase 9)
- MYC (MYC proto-oncogene, bHLH transcription factor)
- PBX3 (PBX homeobox 3)
- PLP2 (proteolipid protein 2)
- PTEN (phosphatase and tensin homolog)
- SALL2 (spalt like transcription factor 2)
- TRIB2 (tribbles pseudokinase 2)
